HRK
Homo sapiens, miEAA, miRTarBase mature

microRNAs (66):
- hsa-miR-1253
- hsa-miR-1270
- hsa-miR-1470
- hsa-miR-197-5p
- hsa-miR-204-5p
- hsa-miR-205-3p
- hsa-miR-211-5p
- hsa-miR-27a-3p
- hsa-miR-27b-3p
- hsa-miR-3120-5p
- hsa-miR-3132
- hsa-miR-3173-3p
- hsa-miR-330-3p
- hsa-miR-346
- hsa-miR-34a-5p
- hsa-miR-3661
- hsa-miR-3692-5p
- hsa-miR-377-3p
- hsa-miR-412-3p
- hsa-miR-4287
- hsa-miR-4288
- hsa-miR-4434
- hsa-miR-4469
- hsa-miR-4516
- hsa-miR-4528
- hsa-miR-4531
- hsa-miR-4638-5p
- hsa-miR-4650-3p
- hsa-miR-4667-3p
- hsa-miR-4685-3p
- hsa-miR-4762-5p
- hsa-miR-4768-5p
- hsa-miR-491-3p
- hsa-miR-5000-5p
- hsa-miR-510-3p
- hsa-miR-513a-5p
- hsa-miR-516b-5p
- hsa-miR-548aj-5p
- hsa-miR-548f-5p
- hsa-miR-548g-5p
- hsa-miR-548x-5p
- hsa-miR-5703
- hsa-miR-603
- hsa-miR-607
- hsa-miR-6071
- hsa-miR-620
- hsa-miR-626
- hsa-miR-631
- hsa-miR-632
- hsa-miR-6754-3p
- hsa-miR-6755-5p
- hsa-miR-6758-3p
- hsa-miR-6778-3p
- hsa-miR-6788-3p
- hsa-miR-6809-3p
- hsa-miR-6817-3p
- hsa-miR-6832-3p
- hsa-miR-6833-3p
- hsa-miR-6837-3p
- hsa-miR-6873-3p
- hsa-miR-6876-3p
- hsa-miR-6891-5p
- hsa-miR-7109-3p
- hsa-miR-7110-3p
- hsa-miR-8485
- hsa-miR-93-3p
